Pathway: Trastuzumab Action Pathway
Species: Rattus norvegicus
Database: SMPDB, Enrichment Map gene sets
Identifier: SMP0000476
Note: members projected from human orthologs

Genes (1):
Egfr
